increased ganglioside level
Mus musculus, Mouse Genome Informatics, Mammalian Phenotype annotations of single-gene genotypes

increase in the concentration of the molecule composed of a glycosphingolipid (ceramide and oligosaccharide) with one or more sialic acids linked on the sugar chain

Identifier: MP:0031561
Synonyms: accumulation of ganglioside; elevated ganglioside level
Parent terms: is a abnormal ganglioside level; is a increased lipid level

Genes whose perturbation gives this phenotype (2):
- Npc1 (NPC intracellular cholesterol transporter 1): Npc1<m1N>/Npc1<m1N> PMID:22048958; Npc1<m1N>/Npc1<m1N> PMID:19056848; Npc1<m1N>/Npc1<m1N> PMID:26019327; 1 more
- Slc9a6 (solute carrier family 9 (sodium/hydrogen exchanger), member 6): Slc9a6<tm1Dgen>/Y PMID:21964919; Slc9a6<tm1Dgen>/Slc9a6<tm1Dgen> PMID:21964919; Slc9a6<tm1Dgen>/Slc9a6<+> PMID:26515654
